ZFP64 human tf ARCHS4 coexpression
Homo sapiens, Enrichr library ARCHS4 TFs Coexp

Set type: genes whose expression correlates most with the named gene across public RNA-seq samples
Resource: http://amp.pharm.mssm.edu/archs4

Genes (299):
ZNF714 TPMTP1 LRRC58 KLHL7 GNPDA2 TOGARAM2 RP11-1016B18.1 PCDHA10 CTD-2206N4.4 OPRM1 C12orf76 FAAP24 CRMP1 ZNF583 TCEA2 THAP6 LASP1NB RFC2 ZNF793 NEXMIF AC110926.4 AP005901.1 ZSCAN12 ATP6V0A2 WFDC1
ZNF711 CCDC122 SPDYE11 RP11-762H8.2 IPO5P1 HILPDA AC016753.1 TMEM192 VENTXP4 CHD7 PHIP RP11-749H20.3 DOCK7 OLA1P2 C2orf92 CCDC150 CTD-2349B8.1 TMEM105 GTSE1 EBF3 PRR19 NME7 ZNF527 GSTT4 SSTR2
OR4A14P CENPV RBM28 ZFR2 MORN3 ZNF713 ZSCAN21 RPAIN AP006285.2 RP11-455G16.1 HSP90AA2P ANAPC13 RP11-77H9.1 ZDHHC15 RP11-409K15.1 CIAPIN1 CCDC38 VEZT HNRNPA3P12 CH17-296N19.1 LHFPL5 ORC4 ZNF829 TUBA1A HTR3B
KCNE4 LYPD5 MPLKIP ZYG11A FAM221A SLC32A1 PRR3 BCL10 ACTR3B ZNF99 DORIP1 XPNPEP3 PTPN9 HYKK SOX11 FAM177A1 SPC25 NME6 HERC2P8 NABP2 RAD51C NXNL2 FOXO3B ZNHIT3 C1orf174
SPATA6L HS6ST3 CTC-507E2.2 HERC2P5 ZNF674 PTBP2 AGO1 RUFY2 SNU13 RP11-307A17.2 GPR82 LSM12P1 PGBD4 ZNF283 METTL22 RP5-961K14.1 CEACAM22P RP11-15G8.1 CRYBB2P1 LINC02210 ADAMTS4 DDIT4 BCLAF3 GLB1L3 HMGB1P8
SLC35E3 XKR9 ANKRD20A11P CCDC51 CNTNAP3B RPS6KA5 GEMIN6 UBE2Q2P2 ZNF493 ODR4 PCDHA4 ACOXL RBM44 ANKRD20A9P EFCAB3 RHBDL2 CHRNB4 ABCB9 ADGRD2 KCNJ5 POLI C2orf81 NEDD4 ERC1 NPFFR1
ZKSCAN3 RNFT2 CHRNA3 RP11-484L7.2 PCDHB13 ARL16 AP1S3 CA5A ZNF277 EML6 CHAF1B HAGHL TPTE2P2 SPATS2 FRMPD3 RHNO1 ZNF486 SHISA8 HUNK CEACAM19 TLCD2 RP5-1000K24.2 EFCAB12 PCDHGA8 RP4-633I8.3
DDX50P1 INSL6 SEPTIN14 KLHL35 DYDC1 SLC30A2 KLC3 SRD5A1 HCAR1 PROSER3 TBX6 ZNF251 MTND1P32 TMC7 BCL7A CTD-2186M15.1 YWHAQP5 INTS12 TFG TSPAN10 OLA1P3 ZNF835 GLUD1P3 DNER KIF6
PCDHA2 TSLIG1 CRPPA LRRC49 MCF2L2 ZBTB8B HLA-L C8orf34 HRK PNPLA5 TM2D3 KLHL33 PGM5P2 AL138479.3 RP11-44D5.1 RP11-19G24.2 TCEANC2 ZNF556 ANKEF1 DMAC2 C6orf141 PSMD10 DTD2 SECISBP2 METTL2A
CTD-2266L18.1 OR7D2 AMIGO1 GRIN3A HNRNPA1P54 DNTTIP2 ZNF286B ERICH6B ZFAND6 TUT4 RP11-646I6.3 AP006285.1 DYNAP ZNF471 CCDC169 ADRA1A HSD17B7P2 ZNF675 C4orf36 TCF23 FCRL5 TMEM131 C19orf25 NKTR UBE2Q2P1
ANKRA2 XRCC2 MTCO1P25 OR11A1 PNLIPP1 IZUMO2 MLLT11 C11orf98 AP4S1 GTF2IRD2 ZNF813 TUBGCP5 DCTN2 APBB2 MCPH1 FAM228B ANKRD20A3P COA8 RP11-270M14.1 ZNF226 CTC-281F24.3 ORC6 DFFA ASB18 LRRC36
TRIM73 SPATA33 GYG2P1 RMDN1 DHODH ZNF891 METTL2B RP11-266L9.1 ZNF70 KLF8 SPIRE2 PDE4C ZNF462 ATP1A4 OTUD6A HK2P1 WTIP ZNF26 CEP89 ARK2C RNPS1 CHCHD6 AC111200.2 NUCLEOLINP1
